metencephalon basal plate ventricular layer
Mus musculus, Alliance of Genome Resources curated wild-type expression

Identifier: EMAPA:17081
Parent terms: is a metencephalon ventricular layer; part of metencephalon basal plate
Child terms with annotated genes: pons ventricular layer (397)
Aspect: anatomical structure
Further genes annotated only to more specific terms: 396

Genes expressed here (2):
- Igdcc3 (immunoglobulin superfamily, DCC subclass, member 3): (TS19, RNA in situ) PMID:9507132
- Mybl1 (Myb proto-oncogene like 1): (TS19, RNA in situ) PMID:7813437; (TS21, RNA in situ) PMID:7813437
